Organism: Mus musculus
Source: DoRothEA, low-confidence levels D and E
Confidence scale: A (highest, curated) to E (lowest, predicted from motifs or co-expression)

Confidence E, positive mode of regulation (394):
1700030K09Rik, 4930444P10Rik, 4930453N24Rik, Aarsd1, Acaca, Ace2, Acot11, Acvr1b, Adam10, Adamts9, Adgrf1, Agpat5, Ahcyl1, Akap19, Alkbh8, Aloxe3, Anapc13, Anapc7, Ankrd13a, Ankrd22, Ano4, Apol10a, Apol10b, Apol11a, Apol11b,
Apol9a, Apol9b, Aptx, Arhgap10, Arhgap32, Arhgef28, Arid4a, Armc8, Arnt2, Asap3, Asb12, Atp1a1, Atp2a3, Atp6v1e2, Atp6v1g3, Atxn7, Atxn7l3, Azi2, Bbof1, BC048671, BC051019, Bcat1, Bdh2, Begain, Birc2,
Brd7, Bri3bp, Btbd7, Casd1, Ccdc182, Ccdc77, Ccnd1, Ccnyl1, Cd302, Cdc27, Cdh19, Cdk5rap1, Cdkal1, Cdkl5, Cdr2l, Cds1, Cfap144, Cggbp1, Chn1, Chrna1, Chrna3, Ckap2l, Clasp2, Clcn5, Clec12a,
Clmn, Cnbd1, Cnep1r1, Cobll1, Col4a5, Cop1, Coq7, Cpa5, Cpb1, Cpeb1, Csk, Csmd3, Ctsb, Cul1, Cxcl5, Cylc2, Cyp26b1, D930020B18Rik, Dach1, Dclk3, Dennd4a, Dhx9, Dicer1, Dlx6, Dnaaf5,
Dnah1, Dock9, Drc11, Dyrk4, Eeig1, Egln1, Eid3, Eif3a, Eif3f, Ell2, Enox1, Ensa, Epha4, Ephb6, Epn2, Ercc8, Erg, Esrrg, Etfrf1, Evi5, Fabp2, Fam135a, Fam13c, Fank1, Fas,
Fbxl13, Fbxl5, Fbxo24, Fbxo38, Fgd4, Fgfr2, Fkbp14, Fnta, Foxd4, Frem1, Frem2, Fsaf1, Fxyd2, Fxyd6, Garin1a, Gask1b, Gfod1, Glis3, Glra3, Gls, Gmeb2, Gnai3, Gpr141, Gpr55, Grb7,
Hcfc2, Hdac9, Helz2, Hgsnat, Hmcn1, Hmgb1, Hmgb4, Hmox2, Hnrnpul1, Hp1bp3, Htr3b, Htr6, Hydin, Ido1, Ifna1, Ifna11, Ifna12, Ifna13, Ifna14, Ifna15, Ifna16, Ifna2, Ifna4, Ifna5, Ifna6,
Ifna7, Ifna9, Ifnab, Ifng, Igbp1, Il22, Il22b, Ilf3, Itga6, Jmjd1c, Kank2, Kcnj9, Kcnma1, Kcnmb2, Kcnv2, Khdc1a, Khdc1b, Khdc1c, Khsrp, Kif20b, Kif2a, Klhl12, Klk11, Kprp, Krtap1-5,
Leap2, Lhx8, Lig1, Lpxn, Lsm5, Ltn1, Map3k21, Map4, Marchf7, Marchf8, Marf1, Mbd3, Mecom, Metap1d, Mia, Mlh1, Mmp24, Mobp, Mov10l1, Mrpl37, Mrpl46, Msantd4, Mtfmt, Mtmr11, Mtmr7,
Mttp, Myoz2, Nat10, Ncald, Ncoa5, Nedd9, Nipsnap3b, Nlgn1, Nnmt, Noc3l, Nos1, Nox4, Npc1, Npepps, Nr1i3, Nr2f1, Nsmce4a, Nutm2, Opa3, Or10v1, Or13c3, Or13c9, Or1n2, Or51e2, Or52r1,
Or52r1b, Or52r1c, Or8u8, Orc1, Osbp2, Osbpl9, Oscar, Osm, Osmr, Otos, Oxr1, Papolb, Pard3, Pbrm1, Pcdhga8, Pfkm, Pi16, Piezo2, Pik3cg, Pip4k2b, Pip5k1b, Pkn2, Plek2, Plekha8, Plpbp,
Pls1, Plxna4, Pou3f4, Ppp1r8, Ppp1r9a, Prkn, Prodh2, Prpf39, Ptges3l, Qng1, Rab3b, Rab4a, Rabgap1l, Rabl6, Radil, Rai14, Rbbp6, Rbm39, Retreg2, Rgs9, Rhag, Rlim, Rnasel, Rnf121, Rnf186,
Rpa2, Rpe, Rpgrip1, Rpl13, Rps6ka6, Sbno1, Scaf4, Sdccag8, Sdr39u1, Sec22a, Sec24d, Sell, Sema6a, Sema6b, Sestd1, Setdb1, Sgms2, Sh2d4b, Shcbp1, Slc12a1, Slc12a8, Slc13a1, Slc22a1, Slc25a38, Slc30a10,
Slc38a2, Slc4a4, Slco4c1, Snx17, Sox5, Spag11b, Sparcl1, Spata13, Stard7, Stk33, Stxbp5, Sun3, Supt20, Synj2bp, Synrg, Syt14, Syt4, Tatdn3, Tbc1d22b, Tbc1d30, Tbc1d31, Tbp, Tc2n, Tcf4, Tcf7l2,
Tdrd5, Tfap2d, Tfdp2, Thrap3, Thsd4, Tk2, Tktl2, Tmc2, Tmem219, Tmem237, Tnfsf12, Tnfsfm13, Top3a, Topbp1, Trdn, Trib1, Trmt44, Trpc4, Trpm7, Tsga10, Ttc28, Tuba8, Tusc1, Uba6, Ubc,
Unc5d, Uri1, Usp47, Vcf2, Vxn, Xpo1, Xylb, Zbtb37, Zc3h12d, Zcchc4, Zfp110, Zfp296, Zfp369, Zfp462, Zfp711, Znhit6, Zpbp2, Zpld1, Zscan26

Transcription factor: Aire (autoimmune regulator)
